male sex differentiation
Mus musculus, miEAA, miRPathDB GO Biological process mature

microRNAs (2):
- mmu-miR-503-5p
- mmu-miR-664-3p
